GO term: 5-oxoprolinase (ATP-hydrolyzing) activity
Species: Xenopus tropicalis
Database: Gene Ontology annotations
Description: Catalysis of the reaction: 5-oxo-L-proline + ATP + 2 H2O = L-glutamate + ADP + 2 H+ + phosphate.
Identifier: GO:0017168
Parent terms: is a hydrolase activity, acting on carbon-nitrogen (but not peptide) bonds, in cyclic amides
Aspect: molecular function
Evidence codes: IBA biological aspect of ancestor; IEA electronic annotation

Genes annotated directly (1):
- oplah (5-oxoprolinase, ATP-hydrolysing): enables, IEA; IBA
